InterPro Predicted Protein Domain Annotations
Organism: Homo sapiens
Source: Harmonizome
Protein domains predicted for gene products based on sequence similarity to known domain signatures

RPL28 (Ribosomal protein L28e)
DCPS (Scavenger mRNA decapping enzyme, N-terminal)
USPL1 (SUMO-specific isopeptidase USPL1)
EEF1B2, EEF1D (Translation elongation factor EF1B, beta/delta subunit, guanine nucleotide exchange)
DEGS1, DEGS2 (Sphingolipid delta4-desaturase, N-terminal)
GGCX (Vitamin K-dependent gamma-carboxylase)
HACD1, HACD2, HACD3, HACD4 (Protein-tyrosine phosphatase-like, PTPLA)
NUMA1 (Nuclear mitotic apparatus protein 1)
IL11 (Interleukin-11, mammalian)
TYRP1 (Dihydroxyindole-2-carboxylic acid oxidase)
MSR1 (Macrophage scavenger receptor)
CD8A (CD8 alpha subunit)
RBM6 (RNA-binding protein 6)
BCAS2 (Pre-mRNA-splicing factor SPF27)
PRPF8 (Pre-mRNA-processing-splicing factor 8, U6-snRNA-binding)
PACS1, PACS2 (Phosphofurin acidic cluster sorting protein 1)
MPZL3 (Myelin protein zero-like protein 3)
CATSPER1 (Cation channel sperm-associated protein 1)
BLTP3A, BLTP3B (UHRF1-binding protein 1-like)
MRPL2, RPL8 (Ribosomal protein L2, domain 3)
HSPA12A (Heat shock 70kDa protein 12A)
RAB5IF, EMC6 (Rab5-interacting protein family)
HAUS4 (HAUS augmin-like complex subunit 4)
AP5Z1 (AP-5 complex subunit zeta-1)
MMUT (Methylmalonyl-CoA mutase, C-terminal)
EYA4 (Eyes absent homologue 4)
CACNB2 (Voltage-dependent calcium channel, L-type, beta-2 subunit)
MRPL18, RPL5 (Ribosomal protein L18/L5)
F2RL2 (Protease-activated receptor 3)
DCX (Neuronal migration protein doublecortin, chordata)
